Factor: ZKSCAN8 (zinc finger with KRAB and SCAN domains 8) (part 2 of 3)
Species: Homo sapiens
Database: GTRD 20.06
Method: at least one ChIP-seq meta-cluster of the factor in the promoter, -1000 to +100 bp from the transcription start site

Bound genes, continued:
RPL23, KDM7A, MIR6853, AQP7, HACL1, MDN1, DBP, FAM181A, FBXL5, MRPS14, MRPL13, TDRD7, COQ5, MED23, SMAD3, ZSCAN31, ENSG00000262587, DNER, TRMT6, MCM8-AS1, LURAP1L, PARP3, YLPM1, LARGE1-AS1, CNN3,
ZNF843, TMEM144, REXO5, LEMD2, S1PR4, YPEL5, TRAM2, TMEM167B, ENSG00000269749, MBD6, SUCLG2-DT, AC084082.1, ATP6V1H, FHIT, EIF4G2, MED15P9, DNAJC27-AS1, TRCR1, RBM39, AL161937.1, DPCD, UGCG, UNC80, ATF4, KCTD10,
MED25, ANKRD39, RN7SL525P, SMC6, SLC43A1, SMAP1, CPEB3, ZNHIT3, NSMCE2, ADAP2, RAB11A, SGSH, AC063962.1, PTEN, PAIP1, SEL1L3, TUBA1B, ZNF451, CGRRF1, NOA1, INCA1, EHMT1, AFG3L1P, PARG, LINC01128,
CCNJL, ENSG00000228835, GNB5, AC073896.4, ZNF566, EXOSC2, SMURF2, NUB1, AGPAT5, IQSEC1, ENSG00000213888, TCTN3, MAP7, GOLGA8B, ATP6V1A, NKAIN1, MRPS18C, CENPS, ZBTB33, FRYL, EFHD1, PRKAB2, ENSG00000256206, EPM2A-DT, PDLIM2,
ENSG00000204055, MGA, ZRANB2, SLC16A13, PLS1, ZNF605, OTUB1, ABHD16A, PIM2, VILL, SLC49A4, NCDN, FBXL17, TEX9, ABCA17P, SAV1, TMEM250, CPNE1, NUDT5, MYH10, GIN1, BAG4, ODAD4, HCG20, ENSG00000265342,
LIPT2, MST1, AC116025.2, FAT1, SCIRT, PPIB, NUSAP1, ATP5MC2, ENSG00000257135, PLGRKT, PTPRA, ATP8B3, SLC25A5, CHST15, BAZ1B, RPL26L1-AS1, UBE2R2, ENSG00000214999, PIGF, DSTYK, TGFBI, CCDC12, ENSG00000226242, MAN2A1, BCL7C,
TUBB3, THAP9, ENSG00000254854, IRF3, STOML2, ZNF649, ENSG00000124224, PHOSPHO2, ANTKMT, SON, SEPTIN8, FGD5-AS1, SEPTIN7, ENSG00000226200, LINGO1-AS1, ENSG00000263370, NUCKS1, ZDHHC4, AL009181.1, ACIN1, ENSG00000283635, TMEM170A, PBRM1, LOC107985532, RPL7A,
FAAP100, PDE9A, RAB26, PDK4, MXRA7, MIR5787, CYP4V2, AL450468.2, PHYH, DMGDH, ABITRAM, EEPD1, DNAJC7, ATP6V1G2-DDX39B, ENSG00000279692, TBC1D32, UCHL5, TMEM41B, ZNF668, CCAR1, CA8, PPM1J, PRPF40A, ARMC2, LOC102723834,
PYGL, S100A4, MAP1S, GLRX3, AUNIP, ZNF775-AS1, NUCLEOLIN, ENSG00000004866, AC004233.1, RASGRP1, ATG2A, MTRF1L, NR6A1, TNFAIP8, CORO1C, NFYA, HMGCR, FADS1, CTDSP1, EIF4A2, IL4R, A2M, RPL22L1, FAM185A, LAMTOR3,
ENSG00000124593, PHTF1, NOLC1, ENSG00000248461, MIR4766, SMG7, AMZ2P1, MAPKBP1, NDUFC2-KCTD14, PGS1, ENSG00000233246, CDC42EP1, INSR, TMEM51, RPL5, FAM174A-DT, AC012065.1, ENSG00000142539, FUBP3, SLC25A1, MBD2, PRLHR, ERP44, ROBO1, SIRT4,
MCAM, PTGDR2, C2, RAD51-AS1, MCM3AP, SCNN1A, AHSA1, COX5A, PPIL6, CEBPA-DT, MRPS34, SMOX, MGST2, RGPD8, SLC27A5, ZNF232, MRPL4, TNPO1, IFI30, CCDC191, PDIA3, GALM, ZFYVE1, UBOX5, SERTAD3-AS1,
MOSPD3, DECR2, SLF2, ENSG00000279599, MYO3B-AS1, RPS8, SGCE, ANKRD13A, TIMP1, ZCCHC2, KHNYN, MYD88, RO60, NHLRC1, VPS35L, ATP5PF, ATF7IP2, CEP170B, ENSG00000270344, GMPS, PTP4A1, SNX13, SARS2, TYRO3, ALG6,
DDX39B-AS1, TOGARAM1, SRP19, CIZ1, MAML2, ARSB, CHD2, GHRL, GTF2IP4, ABHD8, KAT6B, ANKRD54, NKAPD1, CHN2, LOC100288637, IGF2, HEATR3, GIHCG, USHBP1, SF3B1, EIF4A1, ACOX2, MRFAP1L1, SERPINA10, CEP55,
SNORD2, LINC02880, RPL8, BMS1P4, G6PC1, RPH3AL, RNU2-2, MRPS31, AC034102.3, ENSG00000256028, MIR4519, PPP1R35, CARS2, ENSG00000197670, SCN2A, ENSG00000272145, AC078962.3, ENSG00000234494, RGS20, SERPINA1, WDR31, AGFG1, MCM4, SOS2, ZNF497,
SORL1, RPL32P22, PLK1, RXRB, ENSG00000283299, BPIFB1, ENSG00000278050, MADCAM1, ENSG00000237251, ENSG00000235945, AP003119.3, CLASP2, NXT2, HSPBAP1, SACM1L, SIRT5, ENSG00000233203, KLHL20, SAMD9L, DENR, TAX1BP1-AS1, HSF2BP, NOXA1, B9D1, CBLC,
ENTPD8, MINDY1, TECPR1, MBOAT7, PRKAG1, COMMD7, TCEA1, PLXNB1, KYAT1, DDX19B, KIAA1217, SYS1, CLDN1, ZFC3H1, HNRNPL, LIN54, ARHGAP24, TJAP1, FBXO15, FUT8, NDRG4, MATCAP1, ZBTB42, ZSWIM4, ETNK1-DT,
POLD3, ZCCHC4, DHODH, ELOVL3, CYB5D1, CCDC9, FKBPL, AC051619.8, GPS2, CSNK1D, ENSG00000215878, CRTC3-AS1, AMBRA1, LOC124906712, ENSG00000223635, H1-10, ATXN1L, GTF2F2, WDPCP, DCTN4, MAMDC2, PMF1, APEH, VNN3P, GLB1,
VAT1, IQCE, TPM4, PLEKHM1P1, TMEM191C, ATP13A4, CCDC121, MERTK, HDAC4-AS1, VTRNA1-2, NAGLU, PHAX, RGS3, MTBP, ATP1A1-AS1, TMED7-TICAM2, STX18-AS1, BAIAP2L1, TFEB, G6PD, ZKSCAN8, LYST, ENSG00000260342, ENSG00000272916, LRP6,
TM4SF1, UBE2L6, ENSG00000260778, ENSG00000224157, ENSG00000260714, RAD9B, UBXN6, PURPL, ENSG00000253603, TIMM10, LRRC8B, LINC02971, PPA2, KCTD5, ZBTB18, AL354892.2, METTL2A, ZBTB21, CFL1, BDH2, CNOT2, CEP295, ENSG00000261431, OXR1, ENSG00000224897,
RAP2A, STX16-NPEPL1, MBNL1, ZNF236, SLC22A11, GBA1, ZNF114, PDE4C, FAM186A, TP53, SURF4, ZNF8-ERVK3-1, SRSF11, TEFM, STXBP1, PIGP, SLC15A4, MYO5B, LINC00240, RNA5SP21, PPP6R2, XPOT, FPR1, NUDT3, TRAPPC6B,
PRKCH, MILIP, NOC4L, ENSG00000254732, TOR1B, ENSG00000169084, VTN, NAP1L4, EEIG2, CIB4, FSIP2, SNHG11, FNIP2, MYEOV, TRAPPC10, LINC01089, STAT1, TMC6, MT2A, PCGF3-AS1, EMC7, RSRP1, RPS20P29, PIH1D2, GFM1,
RPL26, CCDC192, ZNF524, LINC01426, ZNF385A, SAP30BP, MAPK8IP2, AL356652.1, PARP2, TMEM179B, AL031665.2, PNRC1, CAMSAP3, ADGRL1-AS1, ARHGEF10L, MYBBP1A, CDC27, GINS3, GNAI2, ZNF564, PSME3, E4F1, SUPT5H, ENSG00000151327, MIR6781,
TIRAP, ZNF501, LINC01275, HSF2, LOC102724877, CASKIN2, TLE1-DT, ENSG00000150526, RPL39, ALKBH3, ENSG00000227702, IER3, TMCC3, WTAP, FKTN, SLAIN2, RNU7-160P, PLEKHB1, ENSG00000275645, SNX29, ENOSF1, NOL11, AP1B1, ENSG00000168852, GRK2,
ABHD6, SYP, VPS4A, ENSG00000283590, DPY19L3, AC074044.1, CCDC107, ARB2A, MAP2K3, EPHX2, SLC30A1, GTF2H3, NAAA, ENSG00000272662, AP001432.1, DNLZ, AL118558.3, ENSG00000261691, FBRS, ITGB1BP1, SENP1, NSG2, ARF3, PRRT3-AS1, SAP30-DT,
BICRA-AS2, AC138512.1, LINC02614, GCH1, ENSG00000283515, TMEM74B, SNORD58B, TCEANC2, TCEA2, BTBD10, SFRP4, ADAMTSL5, ENSG00000230201, ENSG00000257800, GFM2, LIPT2-AS1, AC103724.3, PCSK4, UROS, TNFRSF19, CTDP1, ENSG00000275693, HMGCS1, PKN2-AS1, FAM169A,
IL12RB1, FNBP4, NANOS2, ZNF575, HMGB3P22, TTC4, PPP1R15A, PYGB, ENSG00000234350, FANCE, LINC00957, PTP4A2, LINC01091, LOC124904795, GPR158, ISOC2, ENSG00000272921, MRPS15, ISL2, ZNF397, QSOX1, EXOSC5, AMN1, ENSG00000267002, MAP1LC3B,
FKBP7, PNRC2, AC073389.1, SLC2A4RG, SNHG7, DYNLL1, NATD1, OSGEPL1, DNAJC4, SMPD4BP, DCTN2, SGSM2, NDUFAF1, PAQR4, C4BPB, MIA2, CCDC59, JPT1, KPNA6, ENSG00000237298, MIEN1, EMILIN2, HSD17B14, WASH2P, XPO6,
LASP1, PTK7, C9orf40, PSMD9, RREB1, ENSG00000224086, HECTD4, RABL2A, NUAK2, C19orf44, CLNS1A, FLJ38576, BAZ2A, SLC7A11, AP001160.3, PTCH1, GATAD2A, BTG3, SMLR1, ENSG00000268107, NAA35, TMEM184A, DNAJC27, RMRP, TBC1D22B,
ADPGK, LYPLA2, GLCE, AC018521.2, SH3PXD2A, ENSG00000232332, CIRBP, AKR1D1, UBR4, RUVBL1, HSPA5, GCNT2, MRPL37, DUSP10, ENSG00000223813, KLF13, R3HCC1, BCL6, TMEM9B, SOCS3, TNKS2, ANKRD23, CIAO3, STX5-DT, UBE4B,
VARS1, LAMP1, AC020765.2, PRR7, ENSG00000257489, SERP1, MASTL, EFCAB14, ABCB1, GPRC5C, BCAR3, ZNF45, CHD6, NAA50, SEC1P, VIRMA, CHILL1, FBXO34-AS1, DUSP6, RNU11, WSB2, RBM15B, TSEN34, WASF1, L3MBTL1,
AP4E1, PLIN4, ENSG00000227236, FNTA, RABGAP1L, TMEM79, MAX, AL031432.3, GAN, TYW3, EPO, RBM28, PRKCE, NES, MIR17HG, PCK1, FOXN3, SRSF9, ENSG00000268230, AC105137.2, STEAP2-AS1, ARHGAP5, DDX42, CLDND1, CEBPB,
ADCY7, FAM8A1, ENSG00000264538, PRMT7, VTRNA1-1, KPNB1-DT, ELF1, SERPINB1, PLXDC1, CFAP418, NDUFV3, SNORA21, GADD45B, AL390719.2, LINC02410, ACOT13, ENSG00000273049, PPIAP68, H3P41, DNAAF5, KBTBD4, MBNL3, RBM6, CMC1, C16orf95,
GRIK4, ENSG00000258665, LRP11, SQLE-DT, LINC00574, YIPF3, C15orf40, ENSG00000280139, INKA1, TMC4, HYPK, AL353708.1, STX10, ZNF425, UQCRFS1, YPEL3, ENSG00000256594, ENSG00000262728, RNF19A, STEAP1, AGXT, SNORD45C, C19orf12, DNAAF11, DOLK,
SLC4A1AP, LTAP1, ENSG00000275161, NOM1, SPAG4, RAD9A, BNIP1, CRYZL1, MIR1302-3, TRMO, FCHO1, ENSG00000259867, ANKAR, EFEMP2, ZNF836, AC090360.1, VTI1B, RELB, SYCE3, C1orf35, NKAP, ENSG00000231113, PLEKHA7, LINC00974, AC012313.9,
DDHD2, SDC2, SCUBE1, SEPTIN7-DT, PIGM, NR1H2, ENSG00000233492, PDS5A, NAA20, DNAJC14, LINC00964, VIRMA-DT, FGFR4, NEDD1, RSPH3, SDAD1P1, KDF1, GSAP, UBE2D3, DCAKD, PDE6D, BLOC1S6, NEK4, AKAP8L, PTGES2-DT,
AC004908.2, NOMO2, TTI1, MBL2, SFSWAP, GOLGA3, SNX1, ATAD3A, POLR3B, NUDT9, YJU2, CLUL1, AL121970.1, AC010907.2, LDLRAD4, ENDOG, ARHGAP29, TRNP1, NCOA3, GABARAPL2, SMIM14-DT, FBXO9, CCNDBP1, TNFSF12, ENSG00000275395,
OXLD1, MRPS27, LINC03050, MAVS, HOXA4, OPA1, RBM17, MYO19, ENSG00000272894, SERAC1, AGAP3, ZMYND8, ZNF213-AS1, ELK3, AP3M2, CENPU, BRD2, STK16, LINC01775, SLC28A2-AS1, UXS1, NFKBIZ, POLDIP3, WHR1, ENSG00000256407,
LRIF1, ENSG00000203321, NKPD1, MIR5091, C8A, ENSG00000169093, WRAP53, NDUFB7, GDAP1L1, LINC01820, LRRC57, KPNA7, USP9X, AL359711.2, LINC02733, NECAB3, STAG1, TMEM127, MRPL52, COPS4, SORD2P, ARL2BP, CKMT2-AS1, FBLL1, ZNF706,
RAG1, TUBG2, STKLD1, KMT2E, RB1CC1, AC093503.1, VPS33B, POLR3GL, ENSG00000223508, AL359878.1, MIR3928, TMEM141, ADCK1, STK38, ENSG00000230952, BAG6, SAMD4B, IL40, ENSG00000272741, SERINC5, NDUFB10, MON1A, DENND6B, TUT7, LRRC40,
SOCS6, TTC13, VIL1, CDV3, FGA, FGF11, SKOR1-AS1, MYG1, PLEKHA1, CES2, SFPQ, RNASEH2B, ZBTB1, SPATS2, ELANE, CSAD, CPQ, TRPC4AP, SHC2, LIG4, MRPS16, OSBPL3, U91324.1, SMPD4, CCNY,
RBBP6, GSE1, SRC, ENSG00000260608, RNU4ATAC, CRYGS, IDH3G, CNOT6L, ENSG00000274605, ZNF416, CDK1, CYP27A1, TBCD, PRPF18, SRSF4, ZNHIT1, ST6GALNAC6, ZNF638, PUM2, PHACTR4, PIK3R1, NUP214, IPO4, RSL24D1, UNC13A,
PPIL3, CELF1, AP003128.1, PCGF2, AC011815.1, MRPS33, HPX, ZKSCAN3, LINC02323, ZCCHC10, KIAA0753, ERH, TSLIG1, KLC1, SWI5, PTPN2, CAGE1, AP3B2, SLC25A25, NIPSNAP3A, ALYREF, ENSG00000215838, RABGAP1L-DT, AL357140.2, BCAS3,
TGIF1, AC022098.4, ENSG00000217862, ATXN7L3, LAPTM4B, JAG1, ZC3HC1, IER3IP1, ENSG00000260669, ABCC3, ZMAT3, WDFY2, PRPF40B, USP10, CASC11, MIR4421, ULK4, FO704657.1, MRO, ZNF549, USP43, SNRPB, ATG5, APOB, TTC6,
PNPLA7, SMIM30, PITPNC1, ANKRD24, IQCB1, SPRYD3, FZR1, TFRC, CCDC137, FAM13B, ZNF622, HPN, HMGN3-AS1, KAT5, AC093904.1, PPP2R2A, AC003102.1, KRT8, SNHG17, BICRA, CBY3, BZW1, THAP9-AS1, CEP57L1, BRCA2,
MCAT, SLC27A2, AL117378.2, SUMO2, ENSG00000252211, RPS6, NUP54, SYT8, CDKAL1, FAM135B, KAZALD1, PDE11A, MRPL9, CDHR2, TLCD1, NR4A1, ACBD5, ATRN, INPPL1, ZNF33A, NOSIP, SSRP1, RTF2, SYNJ2, LDB1,
HDAC4, C3, FGGY, AC114271.1, MXRA8, ZKSCAN2, IER2, FN1, TSR1, NDUFS2, ENSG00000272172, SH2B1, SAMM50, JARID2-AS1, ETFDH, SLC38A4-AS1, SF3B6, AFF4-DT, RCN1, DSP-AS1, ABHD5, LOC124903629, PIGG, SECISBP2, KCNH6,
ENSG00000258404, DYNLT2, SOCS4, NACC1, PRMT6, MASP1, AC009812.1, ZNF391, LOC100131496, ENSG00000261575, DIDO1, RRM2, GGACT, DGAT2-DT, PCLAF, LINC01409, EMC3, B4GALT3, HSPE1-MOB4, ZNF140, POLR1H, TDG, MIR5696, CASP4, GART,
NDOR1, PCNX4-DT, PTGFRN, KCTD9, CSRNP1, TRIM50, ENSG00000248121, TMEM63A, AP000894.4, AURKAIP1, EFNA3, HGH1, TBX15, ENSG00000218617, ANO9, SFR1, GRPEL2, SRARP, ADD3, RNF123, ASXL2, RRP1, PPP1R15B, GRK6, NBEAL1,
ENSG00000272721, PGRMC2, CAMK2G, LINC02863, MIR4530, POFUT3, WASHC2C, ODC1, ENSG00000236318, BSCL2, NSA2, RAVER1, CRKL, CD274, KANSL3, EIF4E, VWA8, AL645939.4, SDCCAG8, ENSG00000262801, MRPL46, MIR638, GGCTP1, HAUS5-DT, RRM1,
LINC00479, SP110, ZNF500, HISLA, METTL2B, SPOCD1, ENSG00000100101, ENSG00000259943, FER, MIR7974, ARL6IP6, BNIP3L, TMEM209, TDRD3, CNTD1, GPR6, MLF2, GK5, TFIP11, ZNF528-AS1, SIKE1, TTL, POGLUT1, BANF1, OXSM,
THUMPD3-AS1, RBM18, FGD6, ENSG00000279859, KPNB1, MGAT5, TMEM51-AS1, GNAL, MRPL24, MAN2A2, AP002478.2, RGMB, GPATCH8, RPS9, EIF3L, SLC27A3, CCDC88A, CPNE2, RNU4-2, RING1, VAV2, ARHGAP21, RPL26L1, CCDC86, HNRNPD,
ENSG00000256825, EEF2K, CAB39, ENSG00000227946, CHD9NB, AC004771.4, LINC01703, AL160291.1, HIP1, PURA, SH3GL1, ENSG00000261242, ERGIC2, ENTPD7, HSPB1, PIK3CA, SYNM, STIM2-AS1, TFR2, NORAD, ARRDC2, MIR7-3HG, HIRIP3, FAM13A, CFP,
ENSG00000253917, KCNK12, NLRC4, AC092431.1, DCTN1, NFE2, DBNDD1, BROX, SPC24, PPP4R3A, CRYBG3, MDP1, DPH5, SNHG12, NPDC1, SGMS1, ZFP37, TTC5, AATF, MIR3181, LOC124904695, PCCA, AC015802.4, RNU12, ZNF529-AS1,
VMP1, CAMLG, IL5, YPEL2, RMDN3, PPP6R1, TLE5, GSTM3, TAF4, ZNF653, XRRA1, AL158152.2, KLHL38, COPS9, CPSF2, ELOVL2, CLGN, ELOVL6, ENSG00000283189, AC145207.2, GUCD1, MSH5, HGSNAT, DIP2B, UBR2,
IST1, MIR3912, MSL2, NOMO1, PEX11A, CABLES2, ABCA7, KLHL12, VDAC1, STARD4, ZNF426, SLC46A1, ENSG00000272822, ZNF473, ENSG00000253428, CCDC28A-AS1, GASK1B, ZNF407-AS1, SFXN1, TRIM67, ART4, IL17RD, TRIM35, UFSP2, MIR4727,
BLZF1, U2SURP-AS1, SLC45A4, TUBB2B, RNF6, DENND4B, ENSG00000238221, DMAC2, SRSF8, MRM3, PRPSAP1, CCDC25, PRKAA1, UROD, ZNF280D, REV1, TRAM2-AS1, TUT4, CUEDC1, PCBP1-AS1, RPS20, PPP1R14B, MGRN1, EXOSC8, TBC1D17,
NLN, LINC02569, PSMG3-AS1, RERG, MTREX, RN7SL688P, CCDC13, PSMD7-DT, STN1, TKFC, BUD13, FEM1B, GTF2F1, RBPJ, TMEM33, C9orf163, SCNN1G, BANP, ABCA15P, XPR1, ZNF800, EPB41L4B, IFNAR1, CLN6, SCG5,
PTPRM, RANBP2, ENSG00000254979, ENSG00000279650, ENSG00000260430, HSPA9, SERPINA11, PNRC1-DT, ZNF561, MDM4, ENSG00000225806, BRWD1, RRP36, ACAP3, ENSG00000267001, DUSP9, MTA3, MXI1, CXXC1, SULT1A1, NMNAT1, TRIM69, ENSG00000234008, ALDH18A1, SRRD,
NAXE, TTLL11, HYOU1, CDC16, MFSD11, ATF7-NPFF, KCNJ11, AC117394.2, ENSG00000250222, WFDC3, MTF2, TEX2, RACK1, AC074050.2, CLCN7, ETFBKMT, ARHGAP45, MRPL12, ALAS1, HDIP1, STX1B, ARMC12, UBE3D, ENSG00000253047, UBE2N,
KRTAP3-1, ENSG00000244255, KLB, PTBP3, ABCC2, RN7SL736P, GBA1LP, MARCHF7, CYP46A1, ARHGAP22, ENSG00000259784, PAOX, MTUS1-DT, CLPB, TAF8, HRGP1, ENSG00000262481, ENSG00000269054, BICDL1, PRKAR1A, ATN1, PLSCR3, GPHRB, COG8, MISFA,
EGLN2, SFT2D1, TVP23C-CDRT4, ENSG00000251151, LINC01547, ARK2N, Z93930.3, ENSG00000260018, WAPL, SNX22, FRY, ANAPC13, PSEN1, KLC2, KBTBD7, RPS25, COX16, SUFU, NOP14, CFAP74, SCAND3-AS1, CERCAM, CLIC1, APPL2, LLGL2,
IRF2BP1, SMPD2, ERMARD, IMP3, ELMOD3, PDLIM1, MRPL30, LOC122526780, ANAPC7, MARCHF8, ZNF607, TMEM91, ENSG00000215483, ERI2, IL1RN, UBE3B, RCN2, INTS10, PHF23, COX6B1, AC012313.7, LTBP1, CDK5RAP2, DEPP1, GSK3B-DT,
SEC61B, IKZF3, MAD1L1, SPHK1, HMGA1, MTERF1, AL138762.1, NCBP2-AS1, ENSG00000200084, PYCR3, HJV, RAB10, ZNF20, SRSF10, KRR1, RANBP3, ST3GAL2, AC078850.2, MRTO4, TMED4, MRPL38, EOGT, ACER2, NFIA, CCDC47,
CWF19L1, NPIPB2, ZNF76, NBN, GOLGA2, PLAA, EEF1A1P23, RPL41, PTDSS2, RNF43, NACA4P, HMGB2, AC015795.1, PDHA1, FAM174A, C2orf68, SPART, WIPI1, DYNLT2B, MIR6771, ENSG00000228323, DCTPP1, HNRNPU, RPRM, MIGA2,
ACVR1, DOT1L, S100A2, ZFAND6, SH3RF2, ENSG00000229539, ANKRD20A5P, ENSG00000244167, TUBA3FP, ENSG00000196826, AL161938.1, RNF7, CYB5R4, ATF6, SNRPE, LOC101927702, ENSG00000258941, NOP53, POT1, HDLBP, CNBD2, LRBA, NT5M, RBM23, VPS13B-DT,
QTRT2, AIDA, TP53INP2, MAP4K3, HSD17B2, ENSG00000267385, ERCC1, ITSN1, PCNX4, PSTK, ZNF185, CBX7, TBCEL, MAST3, MAP4K5, GSTO1, LRRC75B, TBC1D2, SNHG19, PRMT5, SNORA16A, ZNF212, ENSG00000262660, R3HDM2-DT, BRME1,
ELAVL1, CASD1, SERPINB8, SFI1, EIF5, IKZF4, ENSG00000225511, DENND4C, TCTA, ENSG00000111850, KMT2C, VPS37A, MIF4GD, PGBD5, PRMT1, REEP5, DOLPP1, NIBAN2, GDI2, UBXN2A, CLEC16A, BCL2L11, IMMT, PC, TMED2,
ATAD5, OCLN, BBLN, CFDP1, PLCXD1, OIP5-AS1, ENSG00000232065, NUP133, SIRPA, POLR2M, EEF1B2, CDPF1, FAM86C1P, RRP9, CDR2, ITGA7, AC026401.1, CA11, LINC00886, SLC38A1, RTKN, SLC25A13, TFIP11-DT, PSMF1, PABPC1,
IFTAP, KIRREL3, ENSG00000274922, DLEU2, DCAF11, ARHGEF3, LINC01962, GPR39, KLF6, NRSN2, ENSG00000257379, RN7SKP4, TBL1XR1, DNAJC3-DT, CIAPIN1, AL163953.1, MAP4K4, WDR24, ENSG00000280426, TXNDC15, ENSG00000250061, ENC1, HS3ST2, ENSG00000257221, STAG3L3,
RGN, ASXL1, KIF1C, GUSBP1, ATG4B, AC022509.4, SCFD1, ZNF232-AS1, PLPPR1, ENTPD5, MISO1, OS9, UBE2I-AS1, SLC24A1, GSTK1, LRP12, ENSG00000258591, HSP90B1, ENSG00000224321, MCM7, MARK4, RNF167, BLM, PRPF6, ANKEF1,
COPS8, ELMO1, AL139424.1, ENSG00000167774, AC002310.2, ZNF384, NCR3LG1, DNPH1, DUSP16, MOB4, TNS3, ENSG00000230695, SMIM2-AS1, AL365356.4, TBC1D31, CNEP1R1, RAB11FIP3, ARHGEF28, KDM3B, ENSG00000249572, FOXN3-AS1, ORMDL3, MANCR, GRIFIN, GPI,
ALG1, SMG8, WASHC2FP, FRAT2, AC105429.1, TK2, SEC63, SLX9, GIT1, C1D, THAP4, ERI1, EIF2B4, MINDY3, PINX1, NAE1, ANXA9, RNU6-218P, ANKRD50, ERBIN, ENSG00000177337, EPHB1, ARHGEF2-AS1, SLC6A6, DCP1A,
PKN2, PDHX, PDE8A, RAB27A, DLST, TNFRSF12A, EVA1B, AZGP1, AP006333.2, AC126696.1, DNAJC2, STAMBP, HIGD1A, SPTLC1, MTLN, SDAD1, DDB2, PSMD5, FASTKD3, DNAAF3, ENSG00000267228, CD164, ZNF461, AC254633.1, STAT4,
TRIM46, JPX, CEBPB-AS1, ENSG00000260156, H4C16, POLR2J4, MED1, YBEY, BAIAP2, PABPN1, DCDC1, SEC16A, RNF5, FBXO43, CTXN2, AC145285.3, CAMSAP1, CTNND1, GOLGA7B-DT, EME1, PLEKHM1, EXOC3L1, PPP4R3B-DT, GLUD1P3, TRIM26,
ADAM15, ENSG00000278966, SERPINA3, NUTF2, PUM3, MRPL53, AC012409.1, LOC101928053, CAPZA1, RBM12, ENKD1, PPP6R3, IFRD1, MBIP, ASRGL1, YIF1A, UBAP2, DHX15, UGDH-AS1, NME1, AL034349.1, AL353771.1, RIOK1, B4GALT2, GTF2I,
RNU6-433P, DRAP1, TADA3, MIEF2, PDCD10, TNFRSF21, ENSG00000273571, C2CD3, DDX46, ZNF234, EEF1AKMT2, PSAT1, PELI1, C17orf75, LGALS8, FMO5, ST6GAL1, LOC124902453, MITD1, GPER1, ENSG00000270316, KIAA0825, DHX29, RN7SL346P, BFAR,
MIR22HG, SLC29A3, PEDS1, ENSG00000237980, CUTC, ITGB1, ZAR1L, VIPAS39, ENSG00000255921, MCM8, ENSG00000260927, LRRC37B, RNU6-599P, LOC388282, ZNF598, BEGAIN, NECTIN2, EAF2, VRK2, FAM107B, IL17RC, DUT-AS1, ALCAM, PIM3, VTRNA1-3,
ENSG00000223768, KLHL22, CENPB, CXXC5-AS1, SMC3, RPL34-DT, H2AC6, REN, AGK, VEGFA, QKI, RNU7-27P, PSD4, MEAK7, AC127024.3, ARCN1, SULT1A2, WAS, ARFGAP3, AC091979.2, AP003306.1, CLOCK, CDK19, MIGA1, DNAJC19,
SCAMP1-AS1, LANCL2, HSP90AB1, NAPG, PPIP5K2, HAUS2, RPS4Y1, DAAM1, DDX5, ALDOC, TRIP4, NDUFV2, ALMS1, SEC61A1, NCBP2, NHERF2, ZNF821, HAPSTR1, ZC3H12A, TJP3, SELENOM, LOC101927588, MEGF8, ENSG00000271002, SRFBP1,
AL137802.2, RPS13, NANOS3, AFF4, MYO10, ENSG00000227589, LTN1, ENSG00000178636, ALKBH3-AS1, ACAT1, EARS2, GTF2IP12, AC011445.2, SQLE, PSMG2, TUBGCP5, ATP1A1, DIO1, LOC100507250, ARHGEF1, EBLN3P, KRCC1, B3GNT3, ATRX, TMEM41A,
TMEM212, ENSG00000226747, DTWD2, SNHG20, ZNF354A, YKT6, CDK12, SMG1P1, UTP25, GON7, ZNF280A, HDAC10, H2BC17, ENSG00000196295, ENSG00000265451, SNORA24, SYDE2, CAPG, ZNF514, MAP3K2, SATB2, FMNL3, RUSF1-DT, SFXN4, ZFP36L1,
EZH2, MIR1322, STAU2, UBD, ENSG00000281010, DYNC1I2, SBNO2, KPNA2, ENSG00000229862, NAT10, TNFAIP3, C1orf56, MAP2K1, SDE2, INHBE, FASTKD5, ENSG00000278400, SEPTIN10, DYRK4, ZNF623, DSCC1, ENSG00000259059, BECN1, CAPN5, NUDT4,
LMF1, ACSF3, KIFBP, ATG10, ACTMAP, AC079305.1, SNORD84, NUP98, BBOX1, TMED1, AJUBA, NABP2, PARK7, NIPAL2, ENSG00000255104, GPCPD1, FAM43A, MED4, OXNAD1, ST7L, AZI2, SEC23A, AC016405.2, DCPH1, RPS28,
TMPRSS3, ENSG00000277922, AC245884.8, ABCC6P2, TM4SF19-AS1, AC245014.1, DDIT4, AP003068.1, ATAD3B, CCNC, TLCD3B, B4GALT4, CAPS2, ENSG00000259984, RTL10, CARD8, STAP2, ANAPC2, SMG6, TREX1, OBI1, RAB2A, HACE1, ENSG00000176912, CDKL1,
ENSG00000266955, TULP2, RAB42, AP005137.2, TOMM22, ACBD4, ZNF16, RPTOR, MBD3, ZNF337-AS1, GHRLOS, C5orf24, PKP4, AHI1, POLD1, CEP76, FCSK, UGT2B10, TIMM50, DCAF6, SLC28A1, TAB3, SPCS2, UGDH, ENSG00000224916,
TRIM28, AL355870.1, SOCS2-AS1, ENSG00000233396, ENSG00000279362, TDP2, MIR3622B, POLR2J, NDUFS1, MASP2, MIR3926-2, CNTNAP1, ENSG00000269139, GTPBP8, RPEL1, ENSG00000267750, ENSG00000259709, SMIM15, ENSG00000248050, ZNF18, PLEKHA4, AC005332.4, RPL28, SLC35D1, SLC11A2,
SAFB, MAFF, UQCR11, SPRYD4, CTSH, STAM2, ENSG00000233998, ENSG00000229498, ENSG00000245281, ABLIM1, HRH3, PDIA4, AL513211.1, WDR20, ZC3H6, HARBI1, AGPS, ISLR2, MUTYH, TIPRL, STC2, SSR1, ENSG00000272677, SRSF3, A1CF,
PROSER2, CCDC137P1, KTI12, DNM2, CARD10, CXADR, ENSG00000279886, ENSG00000267676, CCT4, ENSG00000255585, ENSG00000271443, CREB3, SLC22A9, TTC3, NEK5, GGCX, BMP1, CREBRF, TIMM29, CORO2A, BCL2L12, MIR5093, USP19, SMARCAL1, RNU1-38P,
PRRC2A, KHK, SAT1-DT, JMJD1C, PHF1, TSLIG3B, COX11, ENSG00000233825, RPRD2, CRYZL2P-SEC16B, TUBB, BPIFB2, ENSG00000261423, AVL9, ASB6, NECAP1, SPATS2L, FOXN2, MICAL1, MIX23, AJ009632.2, TPRA1, AL031848.2, TRMT1, ZNF248,
PKN3, PSMB3, TSGA10, ZNF551, PKLR, PPP1R12C, ENSG00000279152, MFSD8, IMPA1, RNU6-678P, MRPL2, C8G, ATP8B4, THYN1, AP4M1, PROZ, FOXA3, SCAND1, AL121906.1, LYSMD3, LOC100130612, TSLIG3C, CPE, ENSG00000263934, IL6R,
RHOG, SLC22A10, EXOC7, NQO2-AS1, ENSG00000257252, KLF11, RRP1B, ZSCAN9, CRELD1, SLC25A23, ENSG00000225880, COL1A1, RNU5E-4P, NEK6, RIOK2, ESYT3, AC008608.2, COPS2, RAX2, ENSG00000255254, PRRC2B, INO80E, MAZ, MKLN1, YWHAE,
TRAPPC13, RMI2, NAB1, TXNDC17, CPEB2, BUD13-DT, DFFA, H2AZ2-DT, ENSG00000225969, PRNP, ZCCHC9, TCF25, LTBP4, ALDH3A2, BMPR2, BAZ2B, PRPF4, GPR107, ENSG00000260498, SRSF2, CRIPT, RNU5D-1, PLSCR4, SYMPK, ENSG00000228288,
ENSG00000248101, LINC01909, AC083843.2, PAIP2, ZNF112, MTAP, TCF12, AKR7A2, MTR, SDHAF3, AC111182.1, TGIF2, OIP5, ENSG00000251131, TXNRD2, SLC39A14, RSAD1, LINC01140, RTTN, LAP3, CRBN, ATP8B1-AS1, MRPL28, DPY30, PTPN12,
ADRM1, ENSG00000235494, RABL2B, ARID5B, MIF4GD-DT, FUT1, ENSG00000253695, ARHGDIA, USP8, TEX264, TMPRSS6, SRP9, AC027601.3, GARS1, PTPRK, ZNF664, GALNT11, SPATA20, USP6NL, ZNF165, ARFGEF2, CCR10, FAM20C, TPM1, RNU6-323P,
ENSG00000197536, PDZD7, IGF2BP2, CRIP1, CDC42SE2, PPP4R3B, ITGA1, REXO2, NDE1, LSM2, LOC101929270, LOC124900275, RPL18A, PACRG-AS1, RHOT1, ZBTB34, TMTC4, MGME1, VRK3, LMNA, RNU6-409P, EIF1AD, WIPI2, ZNF436-AS1, ENSG00000256500,
MALAT1, EAPP, CFAP54, ENSG00000270299, MYC, CFAP36, VPS25, SORBS3, UBL5, RNF146, ENSG00000275646, ENSG00000242198, AXIN2, FAM187A, SPOP, DMKN, TWNK, TMTC2, ENSG00000244513, PDCD2L, FBLN1, PITPNM3, TRAM1, PRR13, ZNF561-AS1,
TMEM219, RN7SL3, TET1, SEPSECS, ATP6V0A1, ROGDI, AATBC, CANX, PPM1B, BUD31, CFAP52, SEZ6, NELFCD, GATAD2B, GLYR1, ITGA3, CHIT1, TRMT112, WASHC2A, LOC105369728, ALDH9A1, SUPT3H, AC027644.3, ARHGAP19, FGF21
